resistance to chemicals: increased (N-acetylsphingosine)
Saccharomyces cerevisiae S288C, Saccharomyces Genome Database phenotype annotations

Parent terms: is a resistance to chemicals: increased

Genes whose perturbation gives this phenotype (3):
- SIT4 (type 2A-related serine/threonine-protein phosphatase SIT4): null, classical genetics, completely resistant to C2-ceramide-mediated growth inhibition and G1 arrest PMID:8600023
- TPD3 (protein phosphatase 2A structural subunit TPD3): conditional, classical genetics, permissive temperature (25°C), increased resistance to C2-ceramide-mediated growth inhibition relative to wt PMID:8600023; null, classical genetics, completely resistant to C2-ceramide-mediated growth inhibition and G1 arrest PMID:8600023
- CDC55 (protein phosphatase 2A regulatory subunit CDC55): conditional, classical genetics, permissive temperature (25°C), increased resistance to C2-ceramide-mediated growth inhibition relative to wt PMID:8600023; null, classical genetics, completely resistant to C2-ceramide-mediated growth inhibition and G1 arrest PMID:8600023
